Organism: Mus musculus
Source: miEAA, NPInter mature

microRNAs (26):
mmu-miR-10a-5p mmu-miR-10b-5p mmu-miR-1192 mmu-miR-128-3p mmu-miR-143-3p mmu-miR-181c-5p mmu-miR-186-5p mmu-miR-1962 mmu-miR-302c-3p mmu-miR-320-3p mmu-miR-329-3p mmu-miR-342-3p mmu-miR-351-5p mmu-miR-362-5p mmu-miR-377-3p mmu-miR-409-3p mmu-miR-485-5p mmu-miR-490-3p mmu-miR-495-3p mmu-miR-6367 mmu-miR-6370 mmu-miR-6394 mmu-miR-6539 mmu-miR-665-3p mmu-miR-7220-3p
mmu-miR-882

microRNA set: NONMMUG006752
